# long QT syndrome 12

Organism: Xenopus tropicalis
Source: Alliance of Genome Resources disease annotations
Evidence codes: IEA electronic annotation

A long QT syndrome that has material basis in dominant inheritance of mutation in the SNTA1 gene on chromosome 20q11.21.

Associated genes (1):
- snta1 (syntrophin, alpha 1): implicated via orthology, IEA based on SNTA1 (Hsa)

Identifier: DOID:0110653
Synonyms: LQT12; SNTA1-RELATED CONDITION
Parent terms: is a autosomal dominant disease; is a long QT syndrome
